Organism: Homo sapiens
Source: miEAA, miRPathDB GO Biological process mature

microRNAs (1):
hsa-miR-125b-5p

microRNA set: positive regulation of microtubule binding
